microRNA set: apoptotic process involved in luteolysis (GO:0061364)
Species: Homo sapiens
Database: miEAA, GO Annotations indirect mature

microRNAs (29):
- hsa-miR-1343-3p
- hsa-miR-145-5p
- hsa-miR-208a-5p
- hsa-miR-208b-5p
- hsa-miR-214-3p
- hsa-miR-218-2-3p
- hsa-miR-218-5p
- hsa-miR-24-3p
- hsa-miR-3074-5p
- hsa-miR-330-3p
- hsa-miR-342-5p
- hsa-miR-3619-5p
- hsa-miR-3690
- hsa-miR-4254
- hsa-miR-4291
- hsa-miR-4511
- hsa-miR-4731-3p
- hsa-miR-4801
- hsa-miR-514a-3p
- hsa-miR-514b-3p
- hsa-miR-6077
- hsa-miR-646
- hsa-miR-6783-3p
- hsa-miR-6844
- hsa-miR-7-5p
- hsa-miR-7152-5p
- hsa-miR-761
- hsa-miR-8084
- hsa-miR-922
